ITIH1 (Homo sapiens): relations recorded in MSigDB transcription factor motif sets

ITIH1 has its expression controlled by DBP; FOXA1.